microRNA: hsa-miR-6511b-5p
Species: Homo sapiens
Database: DIANA-TarBase v9

Targets supported by qCLASH (3):
CHERP SOX9 RAVER1
